Wolcott-Rallison Syndrome
Homo sapiens, Harmonizome dataset DisGeNET Gene-Disease Associations

Wolcott-Rallison syndrome (WRS) is a very rare genetic disease, characterized by permanent neonatal diabetes mellitus (PNDM) with multiple epiphyseal dysplasia and other clinical manifestations, including recurrent episodes of acute liver failure. (Orphanet Rare Disease Ontology, Orphanet_1667)

Link: https://www.disgenet.org/browser/0/1/0/C0432217
Set type: disease
Association: gene-disease associations curated from genetic association studies
Measurement: genetic association by data aggregation from genome-wide association and other genetic association studies

Genes (10):
- PAX4 (paired box 4)
- PPP1R15B (protein phosphatase 1 regulatory subunit 15B)
- EIF2S1 (eukaryotic translation initiation factor 2 subunit alpha)
- ALPK3 (alpha kinase 3)
- EIF2S3 (eukaryotic translation initiation factor 2 subunit gamma)
- ABCC8 (ATP binding cassette subfamily C member 8)
- EIF2AK3 (eukaryotic translation initiation factor 2 alpha kinase 3)
- INS (insulin)
- EIF2S2 (eukaryotic translation initiation factor 2 subunit beta)
- KCNJ11 (potassium inwardly rectifying channel subfamily J member 11)
